Relations of Homo sapiens IFT57 in curated interaction databases, through Pathway Commons

IFT57 interacts with ABTB2 (BioGRID) [PMID 33961781]; ATG16L1 (BioGRID) [PMID 37689310]; ATP9A (IntAct/BioGRID) [PMID 26186194, 28514442, 33961781]; BFAR (BioGRID) [PMID 14502241]; BLOC1S2 (IntAct/BioGRID) [PMID 18188704]; BNIP1 (IntAct/BioGRID) [PMID 26186194, 28514442, 33961781]; BORCS6 (BioGRID) [PMID 34079125]; CASP1 (BioGRID) [PMID 19934260]; CASP8 (BioGRID/HPRD) [PMID 11788820]; CCDC14 (BioGRID) [PMID 34079125]; CCDC22 (BioGRID) [PMID 26186194]; CDC14A (IntAct/BioGRID) [PMID 27880917]; CDR2 (IntAct/BioGRID) [PMID 26186194, 28514442, 33961781]; CENPH (IntAct/BioGRID) [PMID 26186194, 28514442, 33961781]; CEP128 (IntAct/BioGRID) [PMID 26638075]; CEP43 (BioGRID) [PMID 28625565]; CLUAP1 (IntAct/BioGRID) [PMID 26186194, 27173435, 28514442, 29615496, 33961781]; CNGA4 (BioGRID) [PMID 33961781]; COG6 (IntAct/BioGRID) [PMID 26186194, 28514442, 33961781]; CORO1A (IntAct/BioGRID) [PMID 26186194, 27173435, 28514442, 33961781]; CORO1B (IntAct/BioGRID) [PMID 26186194, 27173435]; DCTN2 (BioGRID) [PMID 34079125]; DDX24 (IntAct/BioGRID) [PMID 27173435]; EHBP1 (IntAct/BioGRID) [PMID 26186194, 28514442, 33961781]; EXOC5 (IntAct/BioGRID) [PMID 32296183].
IFT57 interacts with EXOC7 (IntAct/BioGRID) [PMID 26186194, 28514442, 33961781]; FAS (BioGRID) [PMID 34917906]; FGF8 (IntAct/BioGRID) [PMID 28514442, 33961781]; GSTK1 (IntAct) [PMID 16169070]; H2BC14 (IntAct/BioGRID) [PMID 30021884]; HIP1 (BioGRID/HPRD) [PMID 11788820, 19934260]; HOMER1 (IntAct/BioGRID) [PMID 26186194, 28514442, 33961781]; HOMER2 (IntAct/BioGRID) [PMID 26186194, 28514442, 33961781]; HOMER3 (IntAct/BioGRID) [PMID 26186194, 28514442, 33961781]; HOOK3 (IntAct/BioGRID) [PMID 26186194, 28514442, 33961781]; HSBP1 (IntAct/BioGRID) [PMID 26186194, 28514442, 33961781]; HTT (IntAct) [PMID 32814053]; IFT172 (IntAct/BioGRID) [PMID 26186194, 27173435, 28514442, 33961781]; IFT20 (IntAct/BioGRID/HPRD) [PMID 12821668, 26186194, 27173435, 28514442, 29615496, 32296183 and 1 more]; IFT22 (IntAct/BioGRID) [PMID 26186194, 27173435, 28514442, 33961781]; IFT25 (IntAct/BioGRID) [PMID 27173435, 35271311]; IFT27 (IntAct/BioGRID) [PMID 27173435, 33961781]; IFT46 (IntAct/BioGRID) [PMID 26186194, 27173435, 28514442, 33961781]; IFT52 (IntAct/BioGRID) [PMID 26186194, 28514442, 33961781]; IFT56 (IntAct/BioGRID) [PMID 26186194, 28514442, 33961781]; IFT70A (IntAct/BioGRID) [PMID 26186194, 27173435, 28514442, 33961781]; IFT70B (IntAct/BioGRID) [PMID 26186194, 27173435, 28514442, 33961781]; IFT74 (IntAct/BioGRID) [PMID 26186194, 27173435, 28514442, 33961781]; IFT80 (IntAct/BioGRID) [PMID 26186194, 27173435, 28514442, 33961781]; IFT81 (IntAct/BioGRID) [PMID 26186194, 28514442, 33961781].
IFT57 interacts with IFT88 (IntAct/BioGRID) [PMID 26186194, 27173435, 28514442, 33961781]; IKBIP (BioGRID) [PMID 33961781]; KATNIP (IntAct) [PMID 26714646]; KNSTRN (IntAct/BioGRID) [PMID 26186194, 28514442, 33961781]; KRT19 (BioGRID) [PMID 34079125]; KRT8 (BioGRID) [PMID 34079125]; KRT80 (BioGRID) [PMID 33961781]; KXD1 (BioGRID) [PMID 33961781]; LCA5 (IntAct/BioGRID) [PMID 26638075]; LURAP1 (BioGRID) [PMID 33961781]; MINDY4 (BioGRID) [PMID 29795372]; NDC80 (BioGRID) [PMID 34079125]; NEDD1 (IntAct/BioGRID) [PMID 26186194, 28514442, 33961781]; NME8 (IntAct/BioGRID) [PMID 27173435]; OFD1 (IntAct/BioGRID) [PMID 26638075]; PCM1 (IntAct/BioGRID) [PMID 26638075, 34079125]; PEX14 (BioGRID) [PMID 34079125]; POC1A (IntAct/BioGRID) [PMID 26186194, 28514442, 33961781]; PRPF19 (BioGRID) [PMID 29395067, 35271311]; RABEP2 (IntAct/BioGRID) [PMID 26186194, 28514442, 33961781]; RECQL4 (BioGRID) [PMID 29229926]; RET (BioGRID) [PMID 26638075, 34079125]; SCLT1 (IntAct/BioGRID) [PMID 26638075]; SGF29 (IntAct/BioGRID) [PMID 28514442, 33961781]; SKA2 (IntAct/BioGRID) [PMID 32296183].
IFT57 interacts with SMAD2 (IntAct) [PMID 20195357]; SPAG5 (IntAct/BioGRID) [PMID 26186194, 28514442, 33961781]; STX18 (IntAct/BioGRID) [PMID 26186194, 28514442, 33961781]; SYNE1 (IntAct/BioGRID) [PMID 26186194, 28514442, 33961781]; SYNE2 (BioGRID) [PMID 26186194, 28514442, 33961781]; TFPI2 (BioGRID) [PMID 33961781]; TJP2 (BioGRID) [PMID 34079125]; TMCO3 (IntAct/BioGRID) [PMID 28514442, 33961781]; TRAF3IP1 (IntAct/BioGRID) [PMID 26186194, 27173435, 28514442, 33961781]; TRAF7 (IntAct/BioGRID) [PMID 26186194, 28514442, 33961781]; TRPM4 (IntAct/BioGRID) [PMID 26186194, 28514442, 33961781]; UBXN10 (BioGRID) [PMID 26389662]; VIRMA (BioGRID) [PMID 29507755]; VPS33B (BioGRID) [PMID 29778605]; WASHC1 (BioGRID) [PMID 32296183]; WHAMMP3 (BioGRID) [PMID 33961781]; YAF2 (IntAct/BioGRID) [PMID 32296183]; ZC2HC1C (BioGRID) [PMID 33961781]; ZDHHC17 (IntAct/BioGRID) [PMID 24705354].
IFT57 is in a complex with CLUAP1 (IntAct) [PMID 14681455, 22118932, 23945166, 26498262, 26980730, 29272450]; IFT172 (IntAct/CORUM) [PMID 14681455, 22118932, 23945166, 26498262, 26980730, 29272450]; IFT20 (IntAct/CORUM) [PMID 14681455, 22118932, 23945166, 26498262, 26980730, 29272450]; IFT22 (IntAct/CORUM) [PMID 14681455, 22118932, 23945166, 26498262, 26980730, 29272450]; IFT25 (IntAct/CORUM) [PMID 14681455, 22118932, 23945166, 26498262, 26980730, 29272450]; IFT27 (IntAct/CORUM) [PMID 14681455, 22118932, 23945166, 26498262, 26980730, 29272450]; IFT46 (IntAct/CORUM) [PMID 14681455, 22118932, 23945166, 26498262, 26980730, 29272450]; IFT52 (IntAct/CORUM) [PMID 14681455, 22118932, 23945166, 26498262, 26980730, 29272450]; IFT56 (IntAct/CORUM) [PMID 14681455, 22118932, 23945166, 26498262, 26980730, 29272450]; IFT70B (IntAct/CORUM) [PMID 14681455, 22118932, 23945166, 26498262, 26980730, 29272450]; IFT74 (IntAct/CORUM) [PMID 14681455, 22118932, 23945166, 26498262, 26980730, 29272450]; IFT80 (IntAct/CORUM) [PMID 14681455, 22118932, 23945166, 26498262, 26980730, 29272450]; IFT81 (IntAct/CORUM) [PMID 14681455, 22118932, 23945166, 26498262, 26980730, 29272450]; IFT88 (IntAct/CORUM) [PMID 14681455, 22118932, 23945166, 26498262, 26980730, 29272450]; TRAF3IP1 (IntAct/CORUM) [PMID 14681455, 22118932, 23945166, 26498262, 26980730, 29272450].